# Cbx2 (chromobox 2)

Organism: Mus musculus
Source: TransmiR v3, ChIP-seq

Level 1: binding at a predicted promoter (87):
mmu-mir-101c, mmu-mir-12191, mmu-mir-129b, mmu-mir-297a-2, mmu-mir-297a-3, mmu-mir-297a-4, mmu-mir-297b, mmu-mir-297c, mmu-mir-3093, mmu-mir-466a, mmu-mir-466b-1, mmu-mir-466b-2, mmu-mir-466b-3, mmu-mir-466b-4, mmu-mir-466b-5, mmu-mir-466b-6, mmu-mir-466b-7, mmu-mir-466b-8, mmu-mir-466c-1, mmu-mir-466c-2, mmu-mir-466c-3, mmu-mir-466d, mmu-mir-466e, mmu-mir-466f-1, mmu-mir-466f-2,
mmu-mir-466f-3, mmu-mir-466g, mmu-mir-466h, mmu-mir-466l, mmu-mir-466m, mmu-mir-466n, mmu-mir-466o, mmu-mir-466p, mmu-mir-467a-1, mmu-mir-467a-10, mmu-mir-467a-2, mmu-mir-467a-3, mmu-mir-467a-4, mmu-mir-467a-5, mmu-mir-467a-6, mmu-mir-467a-7, mmu-mir-467a-8, mmu-mir-467a-9, mmu-mir-467b, mmu-mir-467c, mmu-mir-467d, mmu-mir-467e, mmu-mir-483, mmu-mir-5120, mmu-mir-5627,
mmu-mir-6236, mmu-mir-6405, mmu-mir-669a-1, mmu-mir-669a-10, mmu-mir-669a-11, mmu-mir-669a-12, mmu-mir-669a-2, mmu-mir-669a-3, mmu-mir-669a-4, mmu-mir-669a-5, mmu-mir-669a-6, mmu-mir-669a-7, mmu-mir-669a-8, mmu-mir-669a-9, mmu-mir-669b, mmu-mir-669c, mmu-mir-669d, mmu-mir-669d-2, mmu-mir-669e, mmu-mir-669f, mmu-mir-669g, mmu-mir-669h, mmu-mir-669i, mmu-mir-669j, mmu-mir-669k,
mmu-mir-669l, mmu-mir-669m-1, mmu-mir-669m-2, mmu-mir-669o, mmu-mir-669p-1, mmu-mir-669p-2, mmu-mir-6899, mmu-mir-7025, mmu-mir-8114, mmu-mir-9-1, mmu-mir-9-2, mmu-mir-9b-1

Level 2: binding at a promoter supported by high-throughput data (12):
mmu-mir-1947, mmu-mir-1938, mmu-mir-10b, mmu-mir-6997, mmu-mir-207, mmu-mir-6951, mmu-mir-7116, mmu-mir-1957a, mmu-mir-7652, mmu-mir-6945, mmu-mir-3535, mmu-mir-3064
